Organism: Drosophila melanogaster
Source: Gene Ontology annotations
Aspect: molecular function
Evidence codes: ISS sequence or structural similarity

Genes annotated directly (1):
- Fa2h (Fatty acid 2-hydroxylase): enables, ISS

GO term: 4-hydroxysphinganine ceramide fatty acyl 2-hydroxylase activity
Catalysis of the reaction: an N-(1,2 saturated acyl)-(4R)-hydroxysphinganine + 2 Fe(II)-[cytochrome b5] + 2 H+ + O2 = an N-(2R-hydroxyacyl)-4R-hydroxysphinganine + 2 Fe(III)-[cytochrome b5] + H2O.
Identifier: GO:0120521
Parent terms: is a fatty acid 2-hydroxylase activity
